Organism: Homo sapiens
Source: DGIdb

Targets (16):
- CGB5 (chorionic gonadotropin subunit beta 5): NCI
- GNRHR2 (gonadotropin releasing hormone receptor 2 (pseudogene)): TEND, TdgClinicalTrial
- MBL2 (mannose binding lectin 2): NCI
- STS (steroid sulfatase): NCI
- ESR1 (estrogen receptor 1): DTC, TEND, TTD, TdgClinicalTrial
- CXCL8 (C-X-C motif chemokine ligand 8): NCI
- CP (ceruloplasmin): NCI
- CYP2J2 (cytochrome P450 family 2 subfamily J member 2): PharmGKB
- PLG (plasminogen): NCI
- CYP1A2 (cytochrome P450 family 1 subfamily A member 2): DTC
- CYP3A4 (cytochrome P450 family 3 subfamily A member 4): DTC
- CYP2C9 (cytochrome P450 family 2 subfamily C member 9): DTC
- CYP2D6 (cytochrome P450 family 2 subfamily D member 6 (gene/pseudogene)): DTC
- GNRHR (gonadotropin releasing hormone receptor): TEND, TdgClinicalTrial
- PGR (progesterone receptor): agonist; ChEMBL
- AR (androgen receptor): agonist; ChEMBL, DTC

Compound: DANAZOL
